microRNA set: GGCGUAG
Species: Sus scrofa
Database: miEAA, miRBase Seed family mature

microRNAs (1):
- ssc-miR-4331-5p
